peptide binding
Canis lupus familiaris, Gene Ontology annotations

Binding to a peptide, an organic compound comprising two or more amino acids linked by peptide bonds.

Identifier: GO:0042277
Parent terms: is a binding
Child terms with annotated genes: amyloid-beta binding (37); peptide antigen binding (32); neuropeptide binding (23)
Aspect: molecular function
Evidence codes: IBA biological aspect of ancestor; IEA electronic annotation

Genes annotated directly (2):
- NLRP6 (NLR family pyrin domain containing 6): enables, IBA; IEA
- TMEM158 (transmembrane protein 158): enables, IBA; IEA

Genes annotated directly: enables, IEA (33):
- ANPEP (alanyl aminopeptidase, membrane)
- OPRD1 (opioid receptor delta 1)
- NPR3 (natriuretic peptide receptor 3)
- ERAP1 (endoplasmic reticulum aminopeptidase 1)
- RELA (RELA proto-oncogene, NF-kB subunit)
- LVRN (laeverin)
- MCHR1 (melanin concentrating hormone receptor 1)
- SSTR5 (somatostatin receptor 5)
- GPR37L1 (G protein-coupled receptor 37 like 1)
- GNRHR (gonadotropin releasing hormone receptor)
- GPR149 (G protein-coupled receptor 149)
- AVPR1A (arginine vasopressin receptor 1A)
- SSTR2 (somatostatin receptor 2)
- CRIP1 (cysteine rich protein 1)
- OPRK1 (opioid receptor kappa 1)
- MCHR2 (melanin concentrating hormone receptor 2)
- NPEPPS (aminopeptidase puromycin sensitive)
- OPRM1 (opioid receptor mu 1)
- ENPEP (glutamyl aminopeptidase)
- LNPEP (leucyl and cystinyl aminopeptidase)
- BDKRB1 (bradykinin receptor B1)
- NPFFR2 (neuropeptide FF receptor 2)
- SSTR3 (somatostatin receptor 3)
- OXTR (oxytocin receptor)
- AVPR1B (arginine vasopressin receptor 1B)
- SSTR1 (somatostatin receptor 1)
- PCSK5 (proprotein convertase subtilisin/kexin type 5)
- GPR22 (G protein-coupled receptor 22)
- NPBWR1 (neuropeptides B and W receptor 1)
- AVPR2 (arginine vasopressin receptor 2)
- NPFFR1 (neuropeptide FF receptor 1)
- FURIN (furin, paired basic amino acid cleaving enzyme)
- TRHDE (thyrotropin releasing hormone degrading enzyme)

Further genes annotated to more specific terms (80):
APBA1, ADRB2, A0A8I3P4A1, NPY1R, APBB3, A0A8I3QZI7, MAML1, A0A8I3MJ53, A0A8I3MZ69, PCSK1N, B2M, APOA1, A0A8I3PDV2, DLA88, CRYAB, HLA-DMA, NPY5R, TGFB2, TLR2, VBP1, A0A8I3P6S7, ITGB2, A0A8I3MYZ0, GPR171, TAP2,
MSR1, DLA-79, APBB2, A0A8I3RZ11, CMKLR2, GSAP, FBXO2, A0A8I3PTF6, PFDN5, PFDN2, A0A8I3PIL1, TRAV29DV5, FZD4, TRAV24, SORL1, NMUR1, ITM2B, MC3R, A0A8I3PB96, LDLRAD3, ITM2C, DLGAP3, PTGDR2, DHCR24, CD36,
DLA-12, DLA-DRB1, A0A8I3Q620, APBA3, HLA-DOA, LOC119876868, HLA-DQB2, CALCR, FPR2, APBB1, A0A8I3QCF9, MC4R, TM2D1, P18466, PRNP, NMUR2, FZD5, CLU, ITGA2, A0A8I3NRG2, HLA-DMB, PRLHR, LDLRAP1, DLA-DQA1, GPRASP2,
APOE, TAPBP, APBA2, EPHB2, NPY4R
